Organism: Homo sapiens
Source: ChEA3, ARCHS4 co-expression library
Content: the 300 genes whose expression follows the factor's most closely across public RNA-seq samples

Co-expressed genes (300):
KIFC2, MAPK8IP3, ACAP3, SH3GLB2, PKD1, CLCN7, ARFGAP1, SGSM2, ANAPC2, ATN1, CEP170B, DVL1, TNS2, RHPN1, TMEM259, MLPH, DNAJB2, KAT2A, NPIPA1, SNRNP70, MIB2, PILRB, TAF1C, LENG8, TNK2,
MAN2C1, TSC2, ZMIZ2, MINK1, INPPL1, NPDC1, PNPLA7, ABCA2, CRACR2B, TOM1L2, MROH1, CIC, INTS1, PPP1R16A, PLEKHM2, PPP1R12C, PKD1P1, INF2, TLE5, IDUA, TELO2, HDAC10, ZSWIM8, NRBP2, RGS11,
MCF2L, PLXNB1, ACADVL, OPLAH, CPSF1, CDK18, MAPK11, PPFIA4, ULK1, MAFK, FAM193B, HID1, SREBF1, PIP5K1C, SYT7, BTBD2, LTBP3, GIGYF1, MTSS2, SLC2A4RG, ZDHHC8, NEURL4, MICALL2, TUBGCP6, CAMTA2,
NFIC, TPCN1, SCRIB, KLC2, NOXA1, CLSTN1, ARHGEF25, TNRC18, PFKL, SBF1, MAPRE3, TLE2, DNM1, TAOK2, ZNF358, BCL2L2, NFE2L1, EEF1A2, SYMPK, DAB2IP, NOL3, IGSF8, CAPN15, LGI3, PRKACA,
KIF12, NCOR2, LZTS2, PPFIA3, NPEPL1, GIT1, RHOT2, CLSTN3, PACS2, DPP7, CPLX1, SH2B1, RAI1, PTPA, ZNF512B, AGAP3, ENGASE, LAMA5, MAP3K10, TBC1D9B, MAST2, GRINA, SYNPO, PI4KA, MYO18A,
CLASRP, SPEG, GAA, D2HGDH, GAK, LLGL2, NUMA1, IQSEC2, ABR, KCNC3, PTPN23, PLXNB2, MLLT6, IQSEC3, VEGFB, MT-ND4, SHC2, PLXNB3, CBX7, TPPP, CLUH, SRRM2, FASTK, RAP1GAP, MTA1,
NUCB1, GDI1, ENTPD6, SNCB, AKT1, PACSIN1, LMF2, GRIN1, SCAF1, REPIN1, CNTNAP1, MAN2A2, WASH2P, MAP3K6, KMT2B, SLC25A23, FAIM2, FXYD1, B4GALNT4, HMG20B, STXBP1, ELMO3, TNFRSF14, PIEZO1, KCNT1,
NECAB3, KIF1C, GABBR1, ARHGEF17, PHYHIP, SYN1, BRSK1, CORO6, THRA, LYNX1, TMEM94, ZNF865, NDRG2, PRKCSH, SLC4A2, DGKZ, PRKAR1B, CPLX2, PLCG1, EPS8L2, DUSP8, SSH3, NFIX, SHROOM1, SIN3B,
SPATA20, MAPK8IP2, CCNL2, OBSL1, S100A1, HSF1, RAB11FIP3, SPTBN2, NHERF2, XAB2, DMPK, TNPO2, CHRD, ASPNAT, SLC17A7, KCNJ9, NBL1, OGFR, SLC25A29, CENPB, CDC42BPB, ZC3H7B, CAMKK2, LRP3, MYO15B,
PPP1R9B, PRR12, ZBTB47, SEMA3B, GABRD, SPTBN4, PLCH2, PPP2R5B, ARHGEF11, SMG5, CAMK2B, PPP2R2C, SLC6A17, ADGRL1, MICAL3, SCN1B, SEPTIN8, CASKIN2, ITPK1, RALGDS, TEF, VWA1, GAS7, PRRC2A, CUEDC1,
ADGRB1, AKAP8L, CAMKK1, KNDC1, EME2, CNOT12, RBCK1, AEBP1, NCDN, NISCH, PNPLA2, NSMF, REXO1, CPT1B, LMTK1, DLG4, FBRSL1, LGI4, BICDL2, LZTR1, ATXN2L, DUS1L, FHIP2B, INO80E, ARHGEF10L,
ZNF692, FAAH, ZBTB4, CEND1, DVL3, FLYWCH1, RUSC2, MT-CO1, ADAM15, FGF6, MZF1, CDK5RAP3, SLC12A5, CACNB1, BAG6, SEZ6L2, RHBDF1, WASH6P, SYNGR1, LMTK3, MAP2K2, ATP13A1, ATP1A3, MMP17, CTSF

Transcription factor: HSF4 (heat shock transcription factor 4)
